Relations of Homo sapiens KIF21A in curated interaction databases, through Pathway Commons

KIF21A interacts with ADNP (BioGRID) [PMID 35831314]; ARFGEF1 (IntAct/DIP) [PMID 19020088, 22084092]; ARFGEF2 (DIP) [PMID 22084092]; BCAR1 (BioGRID) [PMID 33001583]; BPTF (BioGRID) [PMID 35831314]; C6orf136 (IntAct/BioGRID) [PMID 26496610]; CCNF (BioGRID) [PMID 36114006]; CCT2 (IntAct/BioGRID) [PMID 26496610]; CCT3 (IntAct/BioGRID) [PMID 26496610]; CCT4 (IntAct/BioGRID) [PMID 26496610]; CCT5 (IntAct/BioGRID) [PMID 26496610]; CCT6A (IntAct/BioGRID) [PMID 26496610]; CCT7 (IntAct/BioGRID) [PMID 26496610]; CCT8 (IntAct/BioGRID) [PMID 26496610]; CD99L2 (IntAct/BioGRID) [PMID 26496610]; CDC5L (IntAct/BioGRID) [PMID 20467437]; COPS3 (BioGRID) [PMID 35831314]; COPS4 (BioGRID) [PMID 35831314]; COPS6 (BioGRID) [PMID 35831314]; DCAF4 (BioGRID) [PMID 30945288]; DGKH (IntAct/BioGRID) [PMID 26496610]; DSCAM (IntAct) [PMID 35914814]; DYNLL1 (IntAct/BioGRID) [PMID 26496610]; EFTUD2 (BioGRID) [PMID 28515276, 35831314]; ELAVL1 (BioGRID) [PMID 19322201].
KIF21A interacts with ENDOD1 (IntAct/BioGRID) [PMID 26496610]; EXOC1 (IntAct) [PMID 31413325]; FIP1L1 (IntAct/BioGRID) [PMID 26496610]; GSK3A (BioGRID) [PMID 27684187]; GTF2F1 (BioGRID) [PMID 35831314]; GTF2F2 (BioGRID) [PMID 35831314]; H2BC13 (IntAct/BioGRID) [PMID 30021884]; H3-4 (IntAct/BioGRID) [PMID 30021884]; HADHA (BioGRID) [PMID 35831314]; HP1BP3 (BioGRID) [PMID 35831314]; HSPA1A (BioGRID) [PMID 32687490]; HSPA1B (BioGRID) [PMID 32687490]; HSPA7 (BioGRID) [PMID 32687490]; HUWE1 (BioGRID) [PMID 35831314]; IMPDH2 (BioGRID) [PMID 34079125]; KANK1 (IntAct/DIP/BioGRID) [PMID 19559006, 22084092, 26496610]; KANK2 (IntAct/BioGRID) [PMID 26496610]; KIF21B (IntAct/BioGRID) [PMID 26496610]; KIFBP (BioGRID) [PMID 35831314]; KPNA4 (BioGRID) [PMID 35831314]; LRRK2 (IntAct) [PMID 31046837]; MAP1LC3B (BioGRID) [PMID 33545068]; MAP3K4 (IntAct/BioGRID) [PMID 26496610]; MAPRE3 (BioGRID) [PMID 34079125]; MAPT (IntAct) [PMID 35063084].
KIF21A interacts with MOV10 (BioGRID) [PMID 22658674]; MSI2 (IntAct/BioGRID) [PMID 26496610]; MYC (BioGRID) [PMID 29467282]; NCOA4 (IntAct/BioGRID) [PMID 26496610]; NCS1 (BioGRID) [PMID 22863883]; NOL8 (IntAct/BioGRID) [PMID 26496610]; NOLC1 (IntAct/BioGRID) [PMID 26496610]; NONO (BioGRID) [PMID 31815296]; NT5C2 (BioGRID) [PMID 35831314]; NTRK1 (BioGRID) [PMID 25921289]; NVL (IntAct/BioGRID) [PMID 26496610]; NXF1 (BioGRID) [PMID 22658674]; P4HA3 (IntAct/BioGRID) [PMID 28514442, 33961781]; PFDN1 (IntAct/BioGRID) [PMID 26496610]; PFDN2 (IntAct/BioGRID) [PMID 26496610]; PHRF1 (IntAct/BioGRID) [PMID 26496610]; PLEKHA4 (BioGRID) [PMID 31091453]; PLXNA3 (IntAct/BioGRID) [PMID 26496610]; PPFIBP1 (IntAct/BioGRID) [PMID 26496610]; PRKN (BioGRID) [PMID 35256949]; PRPF8 (BioGRID) [PMID 35831314]; RAB11FIP2 (IntAct/BioGRID) [PMID 26496610]; RAD51 (IntAct/BioGRID) [PMID 26496610]; RBM4 (IntAct/BioGRID) [PMID 26496610]; RNF123 (IntAct/BioGRID) [PMID 26496610, 29676528].
KIF21A interacts with RPS19 (BioGRID) [PMID 35831314]; SHMT2 (BioGRID) [PMID 22658674]; SNCA (BioGRID) [PMID 36634849]; SNW1 (IntAct/BioGRID) [PMID 20467437]; SRP68 (BioGRID) [PMID 22863883]; SRP72 (BioGRID) [PMID 22863883]; SRSF2 (BioGRID) [PMID 35831314]; SRSF4 (BioGRID) [PMID 35831314]; SRSF6 (BioGRID) [PMID 35831314]; TACC2 (IntAct/BioGRID) [PMID 26496610]; TBX3 (IntAct/BioGRID) [PMID 26496610]; TCP1 (IntAct/BioGRID) [PMID 26496610]; TRIM25 (BioGRID) [PMID 29117863]; TRIM67 (BioGRID) [PMID 36215168]; TTC9C (IntAct/BioGRID) [PMID 26496610]; UBL4A (IntAct/BioGRID) [PMID 26496610]; UBR4 (BioGRID) [PMID 35831314]; USP9X (BioGRID) [PMID 35831314]; VARS1 (BioGRID) [PMID 35831314]; VIRMA (BioGRID) [PMID 29507755]; VPS26C (IntAct) [PMID 35914814]; ZBTB2 (BioGRID) [PMID 33301849]; ZDHHC5 (IntAct) [PMID 31402609]; ZNF106 (IntAct/BioGRID) [PMID 26496610]; ZNF24 (IntAct) [PMID 20195357].
KIF21A interacts with ZNF668 (IntAct/BioGRID) [PMID 26496610]; ZRANB1 (BioGRID) [PMID 35944360].